Organism: Sus scrofa
Source: Gene Ontology annotations
Aspect: cellular component
Evidence codes: IEA electronic annotation

Genes annotated directly: part of, IEA (5):
COQ4, COQ5, COQ6, COQ7, COQ9

GO term: ubiquinone biosynthesis complex
A protein complex composed of enzymes and accessory factors of the ubiquinone (CoQ) biosynthesis pathway. In E. coli, the complex is composed of seven proteins: UbiE, F, G, H, I, J and K. In eukaryotes, the complex is located on the matrix face of the inner mitochondrial membrane and includes COQ3, COQ4, COQ5, COQ6, COQ7, COQ9.
Identifier: GO:0110142
Synonyms: complex Q; CoQ Biosynthetic Complex; CoQ metabolon; CoQ-synthome; Ubi complex
Parent terms: is a catalytic complex
